Organism: Rattus norvegicus
Source: Gene Ontology annotations
Aspect: biological process
Evidence codes: IDA direct assay; ISO sequence orthology

Genes annotated directly (2):
- Ralb (RAS like proto-oncogene B): involved in, IDA PMID:16382162
- Ncam1 (neural cell adhesion molecule 1): acts upstream of or within, ISO

GO term: regulation of exocyst assembly
Any process that modulates the frequency, rate or extent of exocyst assembly.
Identifier: GO:0001928
Parent terms: is a regulation of protein-containing complex assembly
Regulates: regulates exocyst assembly
